Organism: Rattus norvegicus
Source: miEAA, TransmiR Transcription factors precursor

microRNAs (1):
- rno-mir-31a

microRNA set: Runx2
